GO term: snoRNA localization
Species: Homo sapiens
Database: Gene Ontology annotations
Description: Any process in which small nucleolar RNA is transported to, or maintained in, a specific location.
Identifier: GO:0048254
Synonyms: establishment and maintenance of snoRNA localization; small nucleolar RNA localization; snoRNA localisation
Parent terms: is a RNA localization
Aspect: biological process
Evidence codes: IMP mutant phenotype

Genes annotated directly (4):
- NOP58 (NOP58 ribonucleoprotein): involved in, IMP (occurs in Cajal body) PMID:17636026
- PIH1D1 (PIH1 domain containing 1): involved in, IMP (occurs in Cajal body) PMID:17636026
- ZNHIT6 (zinc finger HIT-type containing 6): involved in, IMP (occurs in Cajal body) PMID:17636026
- FBL (fibrillarin rRNA 2'-O-methyltransferase): involved in, IMP PMID:17636026

Shown not to apply (1):
- PRPF31 (pre-mRNA processing factor 31): involved in, IMP PMID:17636026
